protein sulfhydration
Homo sapiens, Gene Ontology annotations

The modification of a protein amino acid by the addition of sulfur.

Identifier: GO:0044524
Parent terms: is a protein modification process
Aspect: biological process
Evidence codes: IMP mutant phenotype

Genes annotated directly (1):
- CTH (cystathionine gamma-lyase): involved in, IMP PMID:22169477
